GAGAACU
Mus musculus, miEAA, miRBase Seed family mature

microRNAs (2):
mmu-miR-146b-5p, mmu-miR-146a-5p
